type II protein secretion system complex
Pseudomonas aeruginosa PAO1, Gene Ontology annotations

A large protein complex, containing 12-15 subunits, that spans the cell envelope of Gram-negative bacteria and mediates the movement of proteins into the extracellular environment. The complex includes a component in the cytoplasm, an inner membrane subcomplex that reaches into the periplasmic compartment and a secretion pore in the outer membrane. Proteins using the Type II pathway are transported across the cytoplasmic membrane by the Sec or Tat complex.

Identifier: GO:0015627
Synonyms: main terminal branch; MTB; T2SS-associated complexes
Parent terms: is a protein-containing complex
Aspect: cellular component
Evidence codes: IBA biological aspect of ancestor; IDA direct assay; IEA electronic annotation; IMP mutant phenotype

Genes annotated directly (23):
- fimV (motility protein FimV): part of, IMP PMID:21527471
- PA0678 (HxcU pseudopilin): part of, IEA; IBA
- PA0680 (HxcV pseudopilin): part of, IEA; IBA
- PA0681 (HxcT pseudopilin): part of, IDA PMID:21586577; IEA; IBA
- PA0685 (type II secretion system protein): part of, IDA PMID:19815547; IEA; IBA
- PA0686 (type II secretion system protein HxcR): part of, IMP PMID:11985723; IEA
- PA1382 (type II secretion system protein): part of, IBA
- PA2674 (type II secretion system protein): part of, IBA
- PA3140 (hypothetical protein): part of, IBA
- pilD (type 4 prepilin peptidase PilD): part of, IDA PMID:1588814
- xcpP (type II secretion system protein N): part of, IDA PMID:10383969
- xcpQ (type II secretion system protein D): part of, IDA PMID:9466268; IEA; IBA
- xcpR (type II secretion system protein E): part of, IDA PMID:16168578; IEA; IBA
- xcpS (type II secretion system protein F): part of, IDA PMID:16168578; IEA
- xcpT (type II secretion system protein G): part of, IDA PMID:8331069; IEA; IBA
- xcpU (type II secretion system protein H): part of, IDA PMID:8331069; IEA; IBA
- xcpV (type II secretion system protein I): part of, IDA PMID:8331069; IEA; IBA
- xcpW (type II secretion system protein J): part of, IDA PMID:8331069; IEA
- xcpX (type II secretion system protein K): part of, IDA PMID:9466253; IBA
- xcpY (type II secretion system protein L): part of, IDA PMID:16168578; IEA
- xcpZ (type II secretion system protein M): part of, IDA PMID:16168578; IEA
- xphA (type VI pilus biosynthesis protein): part of, IDA PMID:17351035
- xqhA (secretion protein XqhA): part of, IDA PMID:17351035; IEA; IBA

Genes annotated directly: part of, IEA (6):
- fimT (type 4 fimbrial biogenesis protein FimT)
- fimU (type 4 fimbrial biogenesis protein FimU)
- PA0677 (HxcW pseudopilin)
- PA0683 (type II secretion system protein)
- PA0687 (type II secretion system protein)
- PA2675 (type II secretion system protein)
